Organism: Homo sapiens
Source: miEAA, GO Annotations indirect mature

microRNAs (410):
hsa-let-7a-5p hsa-let-7b-5p hsa-let-7c-5p hsa-let-7d-5p hsa-let-7e-5p hsa-let-7f-5p hsa-let-7g-5p hsa-let-7i-5p hsa-miR-106a-3p hsa-miR-106a-5p hsa-miR-106b-3p hsa-miR-106b-5p hsa-miR-107 hsa-miR-10a-3p hsa-miR-1179 hsa-miR-1207-5p hsa-miR-1228-3p hsa-miR-1236-5p hsa-miR-1252-3p hsa-miR-1252-5p hsa-miR-125a-3p hsa-miR-125b-1-3p hsa-miR-1263 hsa-miR-1265 hsa-miR-1273h-5p
hsa-miR-1283 hsa-miR-1285-5p hsa-miR-1287-5p hsa-miR-1302 hsa-miR-130a-5p hsa-miR-1322 hsa-miR-134-5p hsa-miR-1343-3p hsa-miR-138-1-3p hsa-miR-138-5p hsa-miR-142-5p hsa-miR-144-5p hsa-miR-145-3p hsa-miR-145-5p hsa-miR-1468-3p hsa-miR-146a-3p hsa-miR-149-3p hsa-miR-150-3p hsa-miR-150-5p hsa-miR-151a-3p hsa-miR-153-5p hsa-miR-155-5p hsa-miR-17-3p hsa-miR-17-5p hsa-miR-181c-3p
hsa-miR-183-3p hsa-miR-185-5p hsa-miR-186-3p hsa-miR-186-5p hsa-miR-18a-5p hsa-miR-18b-5p hsa-miR-1910-3p hsa-miR-1911-3p hsa-miR-197-3p hsa-miR-199a-3p hsa-miR-199a-5p hsa-miR-199b-3p hsa-miR-199b-5p hsa-miR-19a-3p hsa-miR-19b-3p hsa-miR-200a-5p hsa-miR-200b-5p hsa-miR-200c-5p hsa-miR-202-3p hsa-miR-203a-3p hsa-miR-204-5p hsa-miR-20a-5p hsa-miR-20b-5p hsa-miR-21-5p hsa-miR-210-3p
hsa-miR-211-5p hsa-miR-2116-3p hsa-miR-212-3p hsa-miR-217-5p hsa-miR-22-3p hsa-miR-222-3p hsa-miR-222-5p hsa-miR-224-3p hsa-miR-23a-3p hsa-miR-23a-5p hsa-miR-23b-3p hsa-miR-23b-5p hsa-miR-23c hsa-miR-2682-5p hsa-miR-27a-3p hsa-miR-296-3p hsa-miR-299-5p hsa-miR-301a-5p hsa-miR-301b-5p hsa-miR-3074-3p hsa-miR-30a-5p hsa-miR-30b-3p hsa-miR-30c-1-3p hsa-miR-30c-2-3p hsa-miR-3118
hsa-miR-3120-3p hsa-miR-3121-3p hsa-miR-3123 hsa-miR-3125 hsa-miR-3128 hsa-miR-3129-3p hsa-miR-3129-5p hsa-miR-3130-3p hsa-miR-3135b hsa-miR-3144-3p hsa-miR-3148 hsa-miR-3150b-3p hsa-miR-3159 hsa-miR-3160-3p hsa-miR-3187-3p hsa-miR-3190-3p hsa-miR-3201 hsa-miR-329-3p hsa-miR-329-5p hsa-miR-331-5p hsa-miR-335-5p hsa-miR-338-3p hsa-miR-339-5p hsa-miR-33a-5p hsa-miR-340-5p
hsa-miR-342-3p hsa-miR-34b-5p hsa-miR-3605-5p hsa-miR-3609 hsa-miR-3611 hsa-miR-362-3p hsa-miR-3646 hsa-miR-3659 hsa-miR-3662 hsa-miR-3668 hsa-miR-3671 hsa-miR-3681-5p hsa-miR-3689a-3p hsa-miR-3689b-3p hsa-miR-3689c hsa-miR-3689d hsa-miR-3690 hsa-miR-3691-5p hsa-miR-3714 hsa-miR-376b-5p hsa-miR-376c-5p hsa-miR-377-3p hsa-miR-378a-5p hsa-miR-3914 hsa-miR-3916
hsa-miR-3934-5p hsa-miR-3941 hsa-miR-3944-5p hsa-miR-409-5p hsa-miR-410-3p hsa-miR-421 hsa-miR-424-5p hsa-miR-425-5p hsa-miR-4254 hsa-miR-4266 hsa-miR-4272 hsa-miR-4282 hsa-miR-4289 hsa-miR-429 hsa-miR-4298 hsa-miR-4302 hsa-miR-4306 hsa-miR-4325 hsa-miR-433-3p hsa-miR-4418 hsa-miR-4424 hsa-miR-4433a-3p hsa-miR-4433b-3p hsa-miR-4433b-5p hsa-miR-4434
hsa-miR-4436b-3p hsa-miR-4445-3p hsa-miR-4446-5p hsa-miR-4458 hsa-miR-4463 hsa-miR-4464 hsa-miR-4470 hsa-miR-4474-5p hsa-miR-4476 hsa-miR-4482-3p hsa-miR-4487 hsa-miR-4491 hsa-miR-4495 hsa-miR-4499 hsa-miR-449c-5p hsa-miR-4500 hsa-miR-450b-3p hsa-miR-4516 hsa-miR-452-5p hsa-miR-4529-5p hsa-miR-4531 hsa-miR-4632-3p hsa-miR-4632-5p hsa-miR-4638-3p hsa-miR-4644
hsa-miR-4646-3p hsa-miR-4657 hsa-miR-4662a-5p hsa-miR-4668-5p hsa-miR-4676-3p hsa-miR-4678 hsa-miR-4684-3p hsa-miR-4685-5p hsa-miR-4689 hsa-miR-4694-3p hsa-miR-4695-3p hsa-miR-4698 hsa-miR-4709-5p hsa-miR-4710 hsa-miR-4713-3p hsa-miR-4713-5p hsa-miR-4714-3p hsa-miR-4722-5p hsa-miR-4728-5p hsa-miR-4735-3p hsa-miR-4736 hsa-miR-4738-3p hsa-miR-4742-5p hsa-miR-4747-5p hsa-miR-4748
hsa-miR-4752 hsa-miR-4755-5p hsa-miR-4763-3p hsa-miR-4764-5p hsa-miR-4765 hsa-miR-4780 hsa-miR-4784 hsa-miR-4786-3p hsa-miR-4789-3p hsa-miR-4790-3p hsa-miR-4791 hsa-miR-4793-3p hsa-miR-4799-5p hsa-miR-4803 hsa-miR-483-3p hsa-miR-490-5p hsa-miR-494-3p hsa-miR-497-3p hsa-miR-5006-3p hsa-miR-500a-3p hsa-miR-501-3p hsa-miR-502-3p hsa-miR-503-3p hsa-miR-505-3p hsa-miR-506-5p
hsa-miR-5089-3p hsa-miR-509-3-5p hsa-miR-509-5p hsa-miR-5094 hsa-miR-513b-5p hsa-miR-5189-3p hsa-miR-518a-5p hsa-miR-5191 hsa-miR-5192 hsa-miR-5196-5p hsa-miR-519c-3p hsa-miR-519d-3p hsa-miR-519d-5p hsa-miR-520d-5p hsa-miR-522-3p hsa-miR-524-5p hsa-miR-526b-3p hsa-miR-527 hsa-miR-532-3p hsa-miR-539-5p hsa-miR-544a hsa-miR-545-3p hsa-miR-548aa hsa-miR-548ah-5p hsa-miR-548aj-5p
hsa-miR-548ap-3p hsa-miR-548as-3p hsa-miR-548at-5p hsa-miR-548aw hsa-miR-548az-5p hsa-miR-548f-5p hsa-miR-548g-5p hsa-miR-548n hsa-miR-548p hsa-miR-548t-3p hsa-miR-548t-5p hsa-miR-548x-5p hsa-miR-551b-5p hsa-miR-552-3p hsa-miR-558 hsa-miR-5583-5p hsa-miR-5586-3p hsa-miR-5590-3p hsa-miR-5591-3p hsa-miR-561-5p hsa-miR-5681b hsa-miR-5683 hsa-miR-5689 hsa-miR-5692a hsa-miR-5703
hsa-miR-576-3p hsa-miR-577 hsa-miR-583 hsa-miR-589-3p hsa-miR-593-3p hsa-miR-603 hsa-miR-6077 hsa-miR-610 hsa-miR-6124 hsa-miR-6134 hsa-miR-614 hsa-miR-623 hsa-miR-625-3p hsa-miR-633 hsa-miR-638 hsa-miR-640 hsa-miR-644a hsa-miR-6508-5p hsa-miR-6509-5p hsa-miR-651-3p hsa-miR-6511a-5p hsa-miR-6515-3p hsa-miR-670-3p hsa-miR-671-5p hsa-miR-6717-5p
hsa-miR-6730-5p hsa-miR-6731-3p hsa-miR-6731-5p hsa-miR-6735-5p hsa-miR-6747-3p hsa-miR-6749-3p hsa-miR-6753-5p hsa-miR-6755-5p hsa-miR-6757-5p hsa-miR-6758-3p hsa-miR-6771-3p hsa-miR-6779-5p hsa-miR-6780a-5p hsa-miR-6780b-3p hsa-miR-6783-3p hsa-miR-6785-5p hsa-miR-6788-5p hsa-miR-6790-3p hsa-miR-6799-5p hsa-miR-6804-3p hsa-miR-6806-5p hsa-miR-6807-3p hsa-miR-6808-5p hsa-miR-6815-3p hsa-miR-6815-5p
hsa-miR-6816-3p hsa-miR-6821-3p hsa-miR-6826-5p hsa-miR-6832-3p hsa-miR-6833-5p hsa-miR-6837-5p hsa-miR-6843-3p hsa-miR-6848-3p hsa-miR-6849-5p hsa-miR-6851-5p hsa-miR-6858-5p hsa-miR-6859-5p hsa-miR-6861-3p hsa-miR-6861-5p hsa-miR-6865-5p hsa-miR-6871-5p hsa-miR-6873-5p hsa-miR-6876-5p hsa-miR-6878-5p hsa-miR-6879-5p hsa-miR-6883-5p hsa-miR-6886-5p hsa-miR-6888-5p hsa-miR-6892-5p hsa-miR-6893-5p
hsa-miR-7-5p hsa-miR-7106-5p hsa-miR-7113-5p hsa-miR-7150 hsa-miR-7159-3p hsa-miR-7159-5p hsa-miR-7162-3p hsa-miR-759 hsa-miR-764 hsa-miR-765 hsa-miR-769-3p hsa-miR-7843-5p hsa-miR-7847-3p hsa-miR-7854-3p hsa-miR-7977 hsa-miR-8053 hsa-miR-8055 hsa-miR-8067 hsa-miR-8080 hsa-miR-8085 hsa-miR-8485 hsa-miR-873-5p hsa-miR-875-5p hsa-miR-885-5p hsa-miR-889-3p
hsa-miR-892c-3p hsa-miR-892c-5p hsa-miR-9-5p hsa-miR-93-5p hsa-miR-935 hsa-miR-936 hsa-miR-940 hsa-miR-943 hsa-miR-9500 hsa-miR-98-5p

microRNA set: intracellular oxygen homeostasis (GO:0032364)
